Curated Gene Ontology annotations of one organism (part 2 of 2)
Evidence codes: EXP inferred from experiment; IDA direct assay; IMP mutant phenotype; IPI physical interaction; ISS sequence or structural similarity; NAS non-traceable author statement; TAS traceable author statement

diamine N-acetyltransferase activity (molecular function, GO:0004145)
- speG: enables, ISS

diguanylate cyclase activity (molecular function, GO:0052621)
- dgcQ (Probable diguanylate cyclase DgcQ): enables, ISS
- dgcF (Probable diguanylate cyclase DgcF): enables, ISS
- dgcI (Probable diguanylate cyclase DgcI): enables, ISS
- dgcM (Diguanylate cyclase DgcM): enables, ISS

dihydrolipoyllysine-residue succinyltransferase activity (molecular function, GO:0004149)
- sucB (Dihydrolipoyllysine-residue succinyltransferase component of 2-oxoglutarate dehydrogenase complex): enables, ISS

dihydropyrimidine dehydrogenase (NAD+) activity (molecular function, GO:0004159)
- preA: enables, ISS

endopeptidase activity (molecular function, GO:0004175)
- ampH: enables, ISS

enoyl-[acyl-carrier-protein] reductase (NADH) activity (molecular function, GO:0004318)
- fabI (Enoyl-[acyl-carrier-protein] reductase [NADH] FabI): enables, ISS

ethanol dehydrogenase (NAD+) activity (molecular function, GO:0120542)
- adhE: enables, ISS

exogenous protein binding (molecular function, GO:0140272)
- espF(U): enables, EXP (has input UniProtKB:O00401) PMID:22921828; enables, IMP (has input UniProtKB:Q9UHR4) PMID:22921828

exopolyphosphatase activity (molecular function, GO:0004309)
- ppx: enables, ISS

fatty acyl-CoA hydrolase activity (molecular function, GO:0047617)
- tesB (Acyl-CoA thioesterase 2): enables, ISS

ferrous iron transmembrane transporter activity (molecular function, GO:0015093)
- efeU: enables, TAS

flavin transferase activity (molecular function, GO:7770036)
- apbE: enables, ISS

fumarate hydratase activity (molecular function, GO:0004333)
- fumA (Fumarate hydratase class I, aerobic): enables, ISS
- fumD (Fumarase D): enables, ISS

glucose-6-phosphatase activity (molecular function, GO:0004346)
- hxpB: enables, ISS

glutamate racemase activity (molecular function, GO:0008881)
- ygeA: enables, ISS

glutamine synthetase activity (molecular function, GO:0004356)
- glnA: enables, ISS

glutathione transferase activity (molecular function, GO:0004364)
- gstA (Glutathione S-transferase GstA): enables, ISS

glyceraldehyde-3-phosphate dehydrogenase (NAD+) (phosphorylating) activity (molecular function, GO:0004365)
- gapC: enables, ISS
- gapA: enables, ISS

glycerol kinase activity (molecular function, GO:0004370)
- glpK (Glycerol kinase): enables, ISS

glycyl-radical enzyme activating activity (molecular function, GO:0043364)
- nrdG: enables, ISS

histidinol-phosphatase activity (molecular function, GO:0004401)
- hisB (Histidine biosynthesis bifunctional protein HisB): enables, EXP PMID:16966333

holo-[acyl-carrier-protein] synthase activity (molecular function, GO:0008897)
- entD: enables, ISS
- acpT (4'-phosphopantetheinyl transferase AcpT): enables, ISS

identical protein binding (molecular function, GO:0042802)
- adiC (Arginine/agmatine antiporter): enables, IPI with UniProtKB:P60063 PMID:19478139; enables, IPI with UniProtKB:P60063 PMID:20090677
- wzzE: enables, IPI with UniProtKB:P0AG01 PMID:18204465
- fepE (Polysaccharide chain length determinant N-terminal domain-containing protein): enables, IPI with UniProtKB:Q8XBV8 PMID:18204465
- csgG (Curli production assembly/transport component CsgG): enables, IPI with UniProtKB:P0AEA4 PMID:21893289
- eae: enables, ISS
- msbA (ATP-dependent lipid A-core flippase): enables, IPI with UniProtKB:P60753 PMID:28869968; enables, IPI with UniProtKB:P60753 PMID:29720648
- degP: enables, ISS
- fabI: enables, ISS
- etpG (Type II secretion system core protein G): enables, IPI with UniProtKB:Q7BSV8 PMID:20616068; enables, IPI with UniProtKB:Q7BSV8 PMID:24685147
- wzzB (Chain length determinant protein): enables, IPI with UniProtKB:Q8X8S6 PMID:18204465
- focA: enables, IPI with UniProtKB:P0AC25 PMID:19940917; enables, IPI with UniProtKB:P0AC25 PMID:21493860

inosinate nucleosidase activity (molecular function, GO:0047723)
- ppnN: enables, ISS

inositol monophosphate phosphatase activity (molecular function, GO:0052834)
- suhB: enables, ISS

isochorismatase activity (molecular function, GO:0008908)
- entB: enables, ISS

isochorismate synthase activity (molecular function, GO:0008909)
- entC (Isochorismate synthase EntC): enables, ISS

long-chain fatty acid-CoA ligase activity (molecular function, GO:0004467)
- fadD (Long-chain-fatty-acid--CoA ligase): enables, ISS

long-chain fatty acyl-CoA dehydrogenase activity (molecular function, GO:0004466)
- fadE (Acyl-coenzyme A dehydrogenase): enables, ISS

magnesium ion binding (molecular function, GO:0000287)
- oxc: enables, ISS
- speG: enables, ISS
- cof (HMP-PP phosphatase): enables, ISS
- gmhB: enables, ISS
- entB: enables, ISS
- wecA: enables, ISS
- hxpB: enables, ISS
- yigL (Phosphosugar phosphatase YigL): enables, ISS
- entC: enables, ISS
- nagD: enables, ISS
- metK: enables, NAS PMID:8611562

manganese ion binding (molecular function, GO:0030145)
- nleB1: enables, IDA PMID:30619781
- wecA: enables, ISS

mannitol-1-phosphatase activity (molecular function, GO:0050084)
- hxpB: enables, ISS

mannose isomerase activity (molecular function, GO:0050089)
- Z5688: enables, EXP PMID:20615418

medium-chain fatty acyl-CoA dehydrogenase activity (molecular function, GO:0070991)
- fadE: enables, ISS

metal ion binding (molecular function, GO:0046872)
- hxpB: enables, ISS
- yigL: enables, ISS

methionine adenosyltransferase activity (molecular function, GO:0004478)
- metK: enables, NAS PMID:8611562

methylglyoxal reductase (NADPH) (acetol producing) activity (molecular function, GO:1990002)
- dkgA (Methylglyoxal reductase DkgA): enables, ISS
- dkgB (Methylglyoxal reductase DkgB): enables, ISS

molecular adaptor activity (molecular function, GO:0060090)
- ECs_2280 (Stability determinant domain-containing protein): enables, EXP PMID:26996937
- espF(U): enables, EXP (has input UniProtKB:Q9UHR4; has input UniProtKB:O00401) PMID:22921828

monooxygenase activity (molecular function, GO:0004497)
- rutA (Pyrimidine monooxygenase RutA): enables, ISS

nucleic acid binding (molecular function, GO:0003676)
- trpR (Trp operon repressor): enables, EXP PMID:12356295

nucleotidyltransferase activity (molecular function, GO:0016779)
- entF: enables, ISS

oxaloacetate tautomerase activity (molecular function, GO:0050163)
- fumA: enables, ISS

oxalyl-CoA decarboxylase activity (molecular function, GO:0008949)
- oxc: enables, ISS

oxamate carbamoyltransferase activity (molecular function, GO:0050205)
- allH (Oxamate carbamoyltransferase subunit AllH): enables, ISS

oxidoreductase activity, acting on the CH-OH group of donors, NAD or NADP as acceptor (molecular function, GO:0016616)
- gpr: enables, ISS

oxoglutarate dehydrogenase (succinyl-transferring) activity (molecular function, GO:0004591)
- sucA (2-oxoglutarate dehydrogenase E1 component): enables, ISS

peptidase activity (molecular function, GO:0008233)
- stcE (Metalloprotease StcE): enables, IMP PMID:22483117

peptidoglycan binding (molecular function, GO:0042834)
- eae: enables, ISS

phosphatase activity (molecular function, GO:0016791)
- cof: enables, ISS

phosphatidate cytidylyltransferase activity (molecular function, GO:0004605)
- cdsA: enables, ISS

phosphoenolpyruvate-protein phosphotransferase activity (molecular function, GO:0008965)
- fryA (Multiphosphoryl transfer protein): enables, ISS

phosphoglycerate dehydrogenase activity (molecular function, GO:0004617)
- serA: enables, ISS

phosphopantetheine binding (molecular function, GO:0031177)
- entF: enables, ISS

phosphotransferase activity, for other substituted phosphate groups (molecular function, GO:0016780)
- wecA: enables, ISS

potassium channel activity (molecular function, GO:0005267)
- trkH (Trk system potassium uptake protein TrkH): enables, ISS

potassium ion binding (molecular function, GO:0030955)
- metK: enables, NAS PMID:8611562
- trkH: enables, ISS

prephenate dehydratase activity (molecular function, GO:0004664)
- pheA: enables, ISS

protein binding (molecular function, GO:0005515)
- espL2 (Effector protease OspD3-like N-terminal domain-containing protein): enables, IPI with UniProtKB:Q14244 PMID:27018634; enables, IPI with UniProtKB:P26641, UniProtKB:Q14244 PMID:27018634
- cesT (Tir chaperone): enables, IPI with UniProtKB:Q7DB77 PMID:18673458
- nleB1: enables, IPI with UniProtKB:Q14244 PMID:27018634
- tir (Translocated intimin receptor Tir): enables, IPI with UniProtKB:Q60598 PMID:17451412; enables, IPI with UniProtKB:P58233 PMID:18673458; enables, IPI with UniProtKB:Q7DB79 PMID:18673458
- iscX (Protein IscX): enables, IPI with UniProtKB:P0A6B9 PMID:20404999
- nleA/espI (T3SS secreted effector NleA/EspI): enables, IPI with UniProtKB:O95487, UniProtKB:Q12959, UniProtKB:Q15436 PMID:27018634
- espF(U): enables, IPI with UniProtKB:O08816 PMID:18650806; enables, IPI with UniProtKB:O00401 PMID:18650809; enables, IPI with UniProtKB:P42768 PMID:18650809
- iscS (Cysteine desulfurase IscS): enables, IPI with UniProtKB:P0A892 PMID:20404999; enables, IPI with UniProtKB:P0ACD6 PMID:20404999; enables, IPI with UniProtKB:P0C0M0 PMID:20404999
- cyaY (Iron-sulfur cluster assembly protein CyaY): enables, IPI with UniProtKB:P0A6B9 PMID:20404999
- sepD (T3SS secretion switching protein SepD): enables, IPI with UniProtKB:Q7DB79 PMID:18673458; enables, IPI with UniProtKB:Q7DB79 PMID:20833800
- nleF: enables, IPI with UniProtKB:P49755 (occurs in perinuclear region of cytoplasm) PMID:23434013; enables, IPI with UniProtKB:P55211 PMID:23516580; enables, IPI with UniProtKB:P55211 PMID:25519916
- iscU (Iron-sulfur cluster assembly scaffold protein IscU): enables, IPI with UniProtKB:P0A6B9 PMID:20404999
- espH (T3SS secreted effector EspH): enables, IPI with UniProtKB:O15085 PMID:20300064; enables, IPI with UniProtKB:Q92888 PMID:20300064
- sepL (Hypersensitivity response secretion-like HrpJ domain-containing protein): enables, IPI with UniProtKB:Q7DB65 PMID:18673458; enables, IPI with UniProtKB:Q7DB77 PMID:18673458; enables, IPI with UniProtKB:Q7DB65 PMID:20833800
- map (T3SS secreted effector Map): enables, IPI with UniProtKB:Q15599 PMID:27018634; enables, IPI with UniProtKB:Q15599 PMID:25519916
- espJ (T3SS secreted effector EspJ): enables, IPI with UniProtKB:Q8TEB1 PMID:27018634
- surA (Chaperone SurA): enables, IPI with UniProtKB:Q7BSW5 PMID:19734313
- nleH1_2 (Kinase OspG kinase domain-containing protein): enables, IPI with UniProtKB:P23396 PMID:20041225
- nleH1-1 (Kinase OspG kinase domain-containing protein): enables, IPI with UniProtKB:Q15599 (occurs in plasma membrane) PMID:20618342; enables, IPI with UniProtKB:P23396 PMID:20041225
- tusA (Sulfur carrier protein TusA): enables, IPI with UniProtKB:P0A6B9 PMID:20404999
- stcE: enables, IPI with UniProtKB:P05155 PMID:22483117
- espP (Serine protease EspP): enables, IPI with UniProtKB:P0ABZ8 PMID:19734313
- nleC (T3SS secreted effector NleC): enables, IPI with UniProtKB:Q09472 PMID:27018634; enables, IPI with UniProtKB:Q04206 PMID:21148319; enables, IPI with UniProtKB:Q04206 PMID:21187904

protein folding chaperone (molecular function, GO:0044183)
- groES (Co-chaperonin GroES): enables, EXP PMID:15238634

protein histidine kinase activity (molecular function, GO:0004673)
- cusS: enables, ISS
- zraS: enables, ISS
- evgS: enables, ISS
- phoQ (Sensor protein PhoQ): enables, ISS
- glnL: enables, ISS
- dcuS: enables, ISS
- ypdA: enables, ISS

protein homodimerization activity (molecular function, GO:0042803)
- hemF (Oxygen-dependent coproporphyrinogen-III oxidase): enables, ISS
- eae: enables, ISS

protein serine kinase activity (molecular function, GO:0106310)
- yeaG: enables, ISS

protein-arginine N-acetylglucosaminyltransferase activity (molecular function, GO:0106362)
- nleB2: enables, ISS
- nleB1: enables, IDA PMID:30619781; enables, IDA (has input UniProtKB:P04406; has input UniProtKB:Q13158; part of symbiont-mediated perturbation of host programmed cell death) PMID:28522607

protein-cysteine methyltransferase activity (molecular function, GO:0106363)
- nleE: enables, ISS

protein-phosphocysteine-D-fructose-phosphotransferase system transporter activity (molecular function, GO:0090582)
- frwB (PTS system fructose-like EIIB component 2): enables, ISS
- fryB (PTS system fructose-like EIIB component 1): enables, ISS

protoporphyrin ferrochelatase activity (molecular function, GO:0004325)
- efeB: enables, EXP PMID:21324904

pyridoxal phosphatase activity (molecular function, GO:0033883)
- yigL: enables, ISS

pyrimidine-5'-nucleotide nucleosidase activity (molecular function, GO:0047405)
- ppnN: enables, ISS

racemase and epimerase activity, acting on carbohydrates and derivatives (molecular function, GO:0016857)
- gnu: enables, IDA PMID:19923219

riboflavin kinase activity (molecular function, GO:0008531)
- ribF: enables, ISS

ribonucleoside triphosphate phosphatase activity (molecular function, GO:0017111)
- yjjX (Inosine/xanthosine triphosphatase): enables, ISS

serine-type endopeptidase activity (molecular function, GO:0004252)
- degP: enables, ISS
- degS: enables, ISS

sorbitol-6-phosphatase activity (molecular function, GO:0050286)
- hxpB: enables, ISS

succinate dehydrogenase (quinone) activity (molecular function, GO:0008177)
- frdB: enables, ISS
- sdhA: enables, ISS

succinate:fumarate antiporter activity (molecular function, GO:0005469)
- dcuA: enables, ISS
- dcuC: enables, ISS
- dcuB: enables, ISS

succinate:proton symporter activity (molecular function, GO:0097434)
- dauA: enables, ISS

sugar-phosphatase activity (molecular function, GO:0050308)
- hxpB: enables, ISS
- yigL: enables, ISS

tRNA (cytidine(32)-2'-O-ribose)-methyltransferase activity (molecular function, GO:0106339)
- trmJ: enables, ISS

tRNA (cytidine(32)/uridine(32)-2'-O-ribose)-methyltransferase activity (molecular function, GO:0160206)
- trmJ: enables, ISS

tRNA pseudouridine(32) synthase activity (molecular function, GO:0160151)
- rluA: enables, ISS

thioredoxin-dependent peroxiredoxin activity (molecular function, GO:0140824)
- bcp (Putative peroxiredoxin bcp): enables, ISS

transaldolase activity (molecular function, GO:0004801)
- talA (Transaldolase A): enables, ISS
- talB (Transaldolase B): enables, ISS

transcription regulator inhibitor activity (molecular function, GO:0140416)
- nleH1_2: enables, IDA (has input UniProtKB:P23396) PMID:20041225
- nleH1-1: enables, IDA (has input UniProtKB:P23396) PMID:20041225

ubiquitin protein ligase activity (molecular function, GO:0061630)
- nleG8: enables, EXP PMID:36511702

zinc ion binding (molecular function, GO:0008270)
- gmhB: enables, ISS

D-serine transmembrane transport (biological process, GO:0042942)
- dlsT: involved in, IDA PMID:26727373

N-acetylglucosamine catabolic process (biological process, GO:0006046)
- nagA: involved in, ISS

actin filament network formation (biological process, GO:0051639)
- escJ: involved in, IMP PMID:15752191

adhesion of symbiont to host cell (biological process, GO:0044650)
- toxB (Toxin B): involved in, EXP PMID:11598035
- espF(U): involved in, IMP PMID:22921828

adhesion of symbiont to host epithelial cell (biological process, GO:0044651)
- escJ: involved in, IMP in interaction with taxon 9606 PMID:15752191

amino acid activation for nonribosomal peptide biosynthetic process (biological process, GO:0043041)
- entF: involved in, ISS

biotin biosynthetic process (biological process, GO:0009102)
- fabI: involved in, ISS

cell wall macromolecule biosynthetic process (biological process, GO:0044038)
- wecA: involved in, ISS

cell wall organization (biological process, GO:0071555)
- wecA: involved in, ISS

cell-cell adhesion (biological process, GO:0098609)
- eae: involved in, ISS

cellular response to misfolded protein (biological process, GO:0071218)
- degS: involved in, ISS

chaperone-mediated protein complex assembly (biological process, GO:0051131)
- narJ: involved in, ISS

effector-mediated suppression of host innate immune response (biological process, GO:0140403)
- nleH1_2: involved in, IDA PMID:20041225
- nleH1-1: involved in, IDA PMID:20041225

enterobactin biosynthetic process (biological process, GO:0009239)
- entE: involved in, ISS
- entF: involved in, ISS
- entB: involved in, ISS
- entD: involved in, ISS
- entC: involved in, ISS

fatty acid elongation (biological process, GO:0030497)
- fabI: involved in, ISS

glycerol metabolic process (biological process, GO:0006071)
- glpK: involved in, ISS

iron acquisition from host (biological process, GO:0044847)
- efeU: involved in, TAS

keto-3-deoxy-D-manno-octulosonic acid biosynthetic process (biological process, GO:0019294)
- gutQ (Arabinose 5-phosphate isomerase GutQ): involved in, ISS

lipid A biosynthetic process (biological process, GO:0009245)
- pagP: involved in, IMP PMID:18070877

lipopolysaccharide biosynthetic process (biological process, GO:0009103)
- gnu: involved in, IDA PMID:23799153
- wecA: involved in, ISS

methylglyoxal metabolic process (biological process, GO:0009438)
- gpr: involved in, ISS

negative regulation of cell division (biological process, GO:0051782)
- flhC (Flagellar transcriptional regulator FlhC): involved in, IMP PMID:21498760

negative regulation of phosphorylation (biological process, GO:0042326)
- nleH1-1: involved in, IDA PMID:21399639

negative regulation of single-species biofilm formation (biological process, GO:1900191)
- hha (Hemolysin expression-modulating protein Hha): involved in, IMP PMID:23377937

nitrate assimilation (biological process, GO:0042128)
- narJ: involved in, ISS

oxalate catabolic process (biological process, GO:0033611)
- oxc: involved in, ISS

peptidoglycan catabolic process (biological process, GO:0009253)
- ampH: involved in, ISS

phosphoenolpyruvate-dependent sugar phosphotransferase system (biological process, GO:0009401)
- frwB: involved in, ISS
- fryB: involved in, ISS

polyamine catabolic process (biological process, GO:0006598)
- speG: involved in, ISS

positive regulation of actin filament polymerization (biological process, GO:0030838)
- escJ: involved in, IMP PMID:15752191

positive regulation of actin nucleation (biological process, GO:0051127)
- espF(U): involved in, IMP PMID:22921828

positive regulation of cell motility (biological process, GO:2000147)
- hha: involved in, IMP PMID:24465756

potassium ion transmembrane transport (biological process, GO:0071805)
- trkH: involved in, ISS

propionate catabolic process (biological process, GO:0019543)
- prpD: involved in, ISS

protein folding (biological process, GO:0006457)
- degP: involved in, ISS

protein homotetramerization (biological process, GO:0051289)
- ydiF: involved in, IDA PMID:16253988
- nagA: involved in, ISS

protein homotrimerization (biological process, GO:0070207)
- cusC: involved in, ISS

protein quality control for misfolded or incompletely synthesized proteins (biological process, GO:0006515)
- degP: involved in, ISS

protein secretion by the type III secretion system (biological process, GO:0030254)
- escJ: involved in, IMP PMID:15752191

proteolysis (biological process, GO:0006508)
- degP: involved in, ISS
- stcE: involved in, IMP PMID:22483117

pyrimidine nucleobase catabolic process (biological process, GO:0006208)
- preA: involved in, ISS

regulation of cell shape (biological process, GO:0008360)
- ampH: involved in, ISS

response to oxidative stress (biological process, GO:0006979)
- degP: involved in, ISS

response to temperature stimulus (biological process, GO:0009266)
- degP: involved in, ISS

serine transport (biological process, GO:0032329)
- dlsT: involved in, IDA PMID:26727373

short-chain fatty acid metabolic process (biological process, GO:0046459)
- ydiF: involved in, IDA PMID:16253988

symbiont-mediated detoxification of host-generated reactive oxygen species (biological process, GO:0141082)
- ECs_1652 (Catalase): involved in, EXP PMID:28288207

symbiont-mediated perturbation of host intracellular transport (biological process, GO:0052038)
- espL2: involved in, IMP PMID:27018634
- nleB1: involved in, IMP PMID:27018634

symbiont-mediated perturbation of host ubiquitin-like protein modification (biological process, GO:0039648)
- nleG2-3 (T3SS secreted effector NleG): involved in, EXP PMID:30217892

symbiont-mediated suppression of host NF-kappaB cascade (biological process, GO:0085034)
- nleB2: involved in, EXP PMID:20126447

Organism: Escherichia coli O157:H7
